# OSR2 (odd-skipped related transciption factor 2)

Organism: Homo sapiens
Source: TransmiR v3, ChIP-seq

Level 1: binding at a predicted promoter (29):
- hsa-mir-12128
- hsa-mir-12135
- hsa-mir-12136
- hsa-mir-1273c
- hsa-mir-1296
- hsa-mir-1302-6
- hsa-mir-196b
- hsa-mir-3145
- hsa-mir-3183
- hsa-mir-3934
- hsa-mir-4477a
- hsa-mir-4520-2
- hsa-mir-466
- hsa-mir-4716
- hsa-mir-4787
- hsa-mir-4794
- hsa-mir-5087
- hsa-mir-548e
- hsa-mir-548t
- hsa-mir-548v
- hsa-mir-5700
- hsa-mir-6132
- hsa-mir-615
- hsa-mir-628
- hsa-mir-629
- hsa-mir-6773
- hsa-mir-6842
- hsa-mir-6880
- hsa-mir-8089

Level 2: binding at a promoter supported by high-throughput data (7):
hsa-mir-1278 hsa-mir-194-1 hsa-mir-215 hsa-mir-4296 hsa-mir-4512 hsa-mir-5706 hsa-mir-877
